Organism: Mus musculus
Source: Gene Ontology annotations
Aspect: molecular function
Evidence codes: EXP inferred from experiment; IBA biological aspect of ancestor; IDA direct assay; IEA electronic annotation; IMP mutant phenotype; ISO sequence orthology; ISS sequence or structural similarity

Genes annotated directly (2):
- Upp1: enables, IMP (part of UMP salvage) PMID:11956089; EXP PMID:12077348; IDA (part of UMP catabolic process; occurs in cytosol) PMID:14715930; IDA PMID:15772079; 6 more
- Upp2: enables, IDA PMID:14715930; IDA (part of UMP catabolic process; occurs in cytosol) PMID:14715930; IDA (part of CMP catabolic process) PMID:14715930; IDA PMID:21855639; 4 more

GO term: uridine phosphorylase activity
Catalysis of the reaction: uridine + phosphate = uracil + alpha-D-ribose 1-phosphate.
Identifier: GO:0004850
Parent terms: is a pyrimidine-nucleoside phosphorylase activity
